GO term: branching involved in ureteric bud morphogenesis
Species: Mus musculus
Database: Gene Ontology annotations
Description: The process in which the branching structure of the ureteric bud is generated and organized. The ureteric bud is an epithelial tube that grows out from the metanephric duct. The bud elongates and branches to give rise to the ureter and kidney collecting tubules.
Identifier: GO:0001658
Synonyms: ureteric bud branching
Parent terms: is a branching morphogenesis of an epithelial tube; part of ureteric bud morphogenesis
Child terms with annotated genes: dichotomous subdivision of terminal units involved in ureteric bud branching (1); branch elongation involved in ureteric bud branching (1)
Aspect: biological process
Evidence codes: IDA direct assay; IEA electronic annotation; IEP expression pattern; IGI genetic interaction; IMP mutant phenotype; ISO sequence orthology; ISS sequence or structural similarity

Genes annotated directly (52):
- Adamts16 (ADAM metallopeptidase with thrombospondin type 1 motif 16): acts upstream of or within, IMP (occurs in metanephros) PMID:23661704
- Agt (angiotensinogen): acts upstream of or within, IDA PMID:12657564
- Bcl2 (B cell leukemia/lymphoma 2): acts upstream of or within, IDA PMID:14699151; IGI with Pax2 PMID:16672320
- Bmp2 (bone morphogenetic protein 2): acts upstream of or within, IGI with Gpc3 PMID:15925496 | involved in, IEA
- Bmp4 (bone morphogenetic protein 4): acts upstream of or within, IGI with Grem1 PMID:17522159 | involved in, ISS; IEA; ISO
- Cd44 (CD44 antigen): acts upstream of or within, IMP PMID:10926769
- Cited1 (Cbp/p300-interacting transactivator with Glu/Asp-rich carboxy-terminal domain 1): involved in, ISO
- Ctnnb1 (catenin beta 1): acts upstream of or within, IMP PMID:17537789
- Ctnnbip1 (catenin beta interacting protein 1): acts upstream of or within, IMP PMID:17803964
- Dchs1 (dachsous cadherin related 1): acts upstream of or within, IMP PMID:21303848 | involved in, IEA
- Dchs2 (dachsous cadherin related 2): involved in, IEA
- Dlg1 (discs large MAGUK scaffold protein 1): acts upstream of or within, IMP PMID:16105026; IMP (results in morphogenesis of ureter) PMID:17172448; IMP PMID:17435047
- Dspp (dentin sialophosphoprotein): acts upstream of or within, IMP PMID:16937369
- Eya1 (EYA transcriptional coactivator and phosphatase 1): acts upstream of or within, IGI with Six1 PMID:12783782
- Fat4 (FAT atypical cadherin 4): acts upstream of or within, IMP PMID:21303848 | involved in, IEA
- Fgf2 (fibroblast growth factor 2): involved in, ISS; IEA; ISO
- Fgf8 (fibroblast growth factor 8): acts upstream of or within, IMP PMID:16049111
- Foxd1 (forkhead box D1): acts upstream of or within, IDA PMID:13678594
- Gdnf (glial cell line derived neurotrophic factor): acts upstream of or within, IDA PMID:13678594; IDA PMID:21281623 | involved in, IMP PMID:8657307
- Gli3 (GLI-Kruppel family member GLI3): acts upstream of or within, IGI with Shh PMID:16396903
- Gpc3 (glypican 3): acts upstream of or within, IGI with Bmp2 PMID:15925496; IGI with Smad4 PMID:15925496
- Greb1l (growth regulation by estrogen in breast cancer-like): acts upstream of or within, IMP PMID:29100091
- Gzf1 (GDNF-inducible zinc finger protein 1): acts upstream of or within, IMP PMID:14522971
- Hoxa11 (homeobox A11): acts upstream of or within, IGI with Hoxd11 PMID:11493536
- Hoxd11 (homeobox D11): acts upstream of or within, IGI with Hoxa11 PMID:11493536
- Hs3st3a1 (heparan sulfate (glucosamine) 3-O-sulfotransferase 3A1): involved in, IGI with Hs3st3b1 PMID:32017326
- Hs3st3b1 (heparan sulfate (glucosamine) 3-O-sulfotransferase 3B1): involved in, IGI with Hs3st3a1 PMID:32017326
- Ilk (integrin linked kinase): acts upstream of or within, IDA PMID:15831470
- Lama5 (laminin, alpha 5): acts upstream of or within, IMP PMID:14568553
- Lhx1 (LIM homeobox protein 1): involved in, IEP PMID:7909549
- Myc (Myc proto-oncogene, bHLH transcription factor): involved in, IMP PMID:19161241
- Npnt (nephronectin): acts upstream of or within, IMP PMID:17537792
- Pax2 (paired box 2): acts upstream of or within, IGI with Bcl2 PMID:16672320; IMP PMID:16672320
- Pax8 (paired box 8): involved in, IEA
- Pbx1 (pre B cell leukemia homeobox 1): acts upstream of or within, IDA PMID:12591246
- Pgf (placental growth factor): acts upstream of or within, IDA PMID:13678594
- Pkd2 (polycystin 2, transient receptor potential cation channel): involved in, IEA
- Pspn (persephin): acts upstream of or within, IDA PMID:9491986
- Ptch1 (patched 1): acts upstream of or within, IMP PMID:19809516
- Sall1 (spalt like transcription factor 1): involved in, IMP PMID:12482961
- Shh (sonic hedgehog signaling molecule): acts upstream of or within, IMP PMID:16396903
- Six1 (sine oculis-related homeobox 1): acts upstream of or within, IGI with Eya1 PMID:12783782
- Smad4 (SMAD family member 4): acts upstream of or within, IGI with Gpc3 PMID:15925496; IGI with Bmp2 PMID:15925496
- Sox9 (SRY (sex determining region Y)-box 9): involved in, IEP PMID:8787755
- Tcf21 (transcription factor 21): acts upstream of or within, IMP PMID:10572052; IMP PMID:9507058
- Timeless (timeless circadian clock 1): acts upstream of or within, ISO | involved in, ISO
- Tmem59l (transmembrane protein 59-like): involved in, IMP PMID:32017326
- Wnt1 (WNT family member 1): acts upstream of or within, IGI with Wnt9b PMID:16054034
- Wnt4 (WNT family member 4): acts upstream of or within, IMP PMID:16054034
- Wnt6 (WNT family member 6): acts upstream of or within, IGI with Wnt4 PMID:11948913
- Wnt9b (WNT family member 9B): acts upstream of or within, IGI with Wnt1 PMID:16054034; IMP PMID:16054034
- Wt1 (WT1 transcription factor): involved in, IMP PMID:10101119; ISO

Shown not to apply (3):
- Cited1 : involved in, IMP PMID:17615577
- Agt : acts upstream of or within, IMP PMID:8675666
- Cited2 (Cbp/p300-interacting transactivator, with Glu/Asp-rich carboxy-terminal domain, 2): involved in, IMP PMID:17615577

Further genes annotated to more specific terms (1):
- Fgf1 (fibroblast growth factor 1)
